Relations of Homo sapiens LRG1 in curated interaction databases, through Pathway Commons

LRG1 interacts with ACVRL1 (IntAct/DIP) [PMID 23868260]; AGPAT1 (BioGRID) [PMID 33961781]; CCR1 (BioGRID) [PMID 33961781]; CNPY3 (BioGRID) [PMID 33961781]; CYCS (IntAct/BioGRID) [PMID 28514442, 33961781]; ENG (IntAct/DIP) [PMID 23868260]; KLK10 (BioGRID) [PMID 33961781]; NME2 (IntAct/BioGRID) [PMID 28514442, 33961781]; PJA1 (BioGRID) [PMID 21461837]; RIGI (BioGRID) [PMID 32513696]; TGFBR1 (IntAct/DIP) [PMID 23868260]; TGFBR2 (IntAct/DIP) [PMID 23868260]; UBE2U (BioGRID) [PMID 33961781].